microRNA set: regulation of dopamine receptor signaling pathway (GO:0060159)
Species: Homo sapiens
Database: miEAA, GO Annotations indirect mature

microRNAs (4):
- hsa-miR-205-5p
- hsa-miR-335-5p
- hsa-miR-582-3p
- hsa-miR-582-5p
